Set: backing increased WBPhenotype:0000353
Species: Caenorhabditis elegans
Database: WormEnrichr library Phenotypes WormBase 2018
Set type: genes associated with a phenotype

Genes (35):
- 21ur-14233 (ncRNA)
- acd-5 (DEgenerin Like)
- acr-9 (AcetylCholine Receptor)
- C02D4.9 (ncRNA)
- dat-1 (Sodium-dependent dopamine transporter)
- dnc-1 (Dynactin subunit 1;Dynein associated protein domain-containing protein)
- egl-21 (Carboxypeptidase E)
- egl-9 (Hypoxia-inducible factor prolyl hydroxylase)
- fax-1 (Nuclear hormone receptor family member fax-1)
- flp-10 (FMRF-Like Peptide)
- flp-13 (SPSAVPLIRF-amide)
- flp-33 (FMRF-Like Peptide)
- gon-2 (LSDAT_euk domain-containing protein;Transient receptor potential channel)
- gpa-8 (Guanine nucleotide-binding protein alpha-8 subunit)
- gpc-1 (Guanine nucleotide-binding protein subunit gamma)
- ins-31 (INSulin related)
- ins-35 (INSulin related)
- mec-10 (Degenerin mec-10)
- ocr-3 (Ion transport domain-containing protein)
- rab-3 (Ras-related protein Rab-3)
- ser-2 (G-protein coupled receptors family 1 profile domain-containing protein;Tyramine receptor Ser-2)
- ser-4 (G-protein coupled receptors family 1 profile domain-containing protein)
- ser-5 (G-protein coupled receptors family 1 profile domain-containing protein)
- ser-7 (G-protein coupled receptors family 1 profile domain-containing protein)
- snf-9 (Sodium-dependent nutrient amino acid transporter 1)
- T19A6.1 (PQ-loop repeat-containing protein 1)
- tph-1 (Biopterin-dependent aromatic amino acid hydroxylase family profile domain-containing protein)
- trpl-5 (Ion_trans domain-containing protein)
- unc-10 (Rab-3-interacting molecule unc-10)
- unc-127
- unc-24 (Band 7 domain-containing protein)
- unc-29 (Acetylcholine receptor subunit beta-type unc-29)
- unc-7 (Innexin;Innexin unc-7)
- ZK1290.18 (ncRNA)
- zyg-9 (Zygote defective protein 9)
